MP_ABNORMAL_PHOTORECEPTOR_OUTER_SEGMENT_MORPHOLOGY
Mus musculus, MSigDB 2026.2.Mm, Mammalian Phenotype Ontology

any structural anomaly of the photoreceptor region that is rich in the visual pigment rhodopsin

Exact source: MP:0003729

Members (143):
Abca4, Abcb5, Agpat3, Agtpbp1, Ahi1, Aipl1, Alcam, Arl2bp, Arl3, Arl6, Arsg, Asic3, Asrgl1, Atf6, Atp1b2, Atp8a2, Atxn7, Bbs1, Bbs10, Bbs12, Bbs2, Bbs4, Bbs7, Bsg, C1qtnf5,
Cabp4, Cc2d2a, Ccdc66, Cd36, Cep290, Cep78, Cerkl, Cfap418, Cfh, Chd7, Chm, Clcn2, Clcn3, Clcn7, Cln8, Cnga1, Cnga3, Cngb1, Cngb3, Crb1, Crx, Cx3cr1, Cyp4v3, Elovl4, Eml1,
Epg5, Fam151b, Fam161a, Fmr1, Fscn2, Gnat1, Gnat2, Gngt1, Grk1, Guca1a, Gucy2e, Hsp90aa1, Ift56, Impg1, Iqcb1, Irs2, Kcnb1, Kcnv2, Lamb2, Lca5, Ldlr, Lmo7, Lpcat1, Lrat, Lztfl1,
Mdm1, Mef2d, Mertk, Mfrp, Mfsd2a, Mitf, Msi1, Mtnr1a, Naglu, Ndp, Nmnat1, Nphp1, Nphp4, Nr2e1, Nr2e3, Nrl, Ntrk2, Nxnl2, Oat, Opn1sw, Pank2, Pcare, Pde6a, Pde6b, Pde6d,
Pde6g, Pex1, Pfdn5, Pnpla2, Ppargc1a, Prcd, Prkcq, Prom1, Prph2, Ptpn6, Rab28, Rbp1, Rbp3, Rbp4, Rdh12, Reep6, Rho, Rom1, Rorb, Rp1, Rp1l1, Rp2, Rpe65, Rpgr, Rpgrip1,
Rs1, Rtbdn, Sag, Samd7, Sdccag8, Sema4a, Slc24a1, Slc4a7, Slc7a14, Stra6, Syne2, Tmem138, Tub, Tubgcp4, Tulp1, Uchl3, Ush2a, Whrn
